ranbp2
Homo sapiens, Harmonizome dataset GeneRIF Biological Term Annotations

RAN binding protein 2. RAN is a small GTP-binding protein of the RAS superfamily that is associated with the nuclear membrane and is thought to control a variety of cellular functions through its interactions with other proteins. This gene encodes a very large RAN-binding protein that immunolocalizes to the nuclear pore complex. The protein is a giant scaffold and mosaic cyclophilin-related nucleoporin implicated in the Ran-GTPase cycle. The encoded protein directly interacts with the E2 enzyme UBC9 and strongly enhances SUMO1 transfer from UBC9 to the SUMO1 target SP100. These findings place sumoylation at the cytoplasmic filaments of the nuclear pore complex and suggest that, for some substrates, modification and nuclear import are linked events. This gene is partially duplicated in a gene cluster that lies in a hot spot for recombination on chromosome 2q. [provided by RefSeq, Jul 2008] (NCBI Entrez Gene Database, 5903)

Set type: biological term
Association: gene-biological term associations from literature-supported statements describing functions of genes
Measurement: association by literature curation

Genes (17):
- HDAC4 (histone deacetylase 4)
- RAPGEF3 (Rap guanine nucleotide exchange factor 3)
- CDCA8 (cell division cycle associated 8)
- RANBP3 (RAN binding protein 3)
- SUMO3 (small ubiquitin like modifier 3)
- MDM2 (MDM2 proto-oncogene)
- RANBP2 (RAN binding protein 2)
- UBE2I (ubiquitin conjugating enzyme E2 I)
- PRKN (parkin RBR E3 ubiquitin protein ligase)
- KIF5B (kinesin family member 5B)
- SUMO2 (small ubiquitin like modifier 2)
- XPO1 (exportin 1)
- SUMO1 (small ubiquitin like modifier 1)
- SENP3 (SUMO specific peptidase 3)
- KIF5C (kinesin family member 5C)
- RAN (RAN, member RAS oncogene family)
- RANGAP1 (Ran GTPase activating protein 1)
